Organism: Homo sapiens
Source: Enrichr library Rummagene signatures
Set type: gene sets mined from supplementary tables of open-access papers
Resource: https://rummagene.com/

Labelled down (31):
AKT1, BLOC1S6, DDT, DDTL, FAM50A, GNB2, GSK3B, INHBC, KANTR, KLF3, LBHD1, MFSD11, MXI1, NFU1, PALS1, PIGA, R3HDM2, RO60, SASS6, SH3BGRL, SIRT1, SLC25A5, STC2, SVIP, TCAIM,
TENT4B, TIMCC, TMEM107, TMEM263, UQCC3, ZBTB11

Gene list: PMC8346571-41467 2021 25105 MOESM6 ESM.xlsx-m6Am down-Unnamed 3
Study: PMC8346571
